Phenotype: posterior lateral line ganglion
Species: Danio rerio
Database: ZFIN single-gene phenotypes, by affected structure or process
Description: The posterior lateral line ganglion develops from a cranial ectodermal placode and contains sensory neurons that innervate the posterior lateral line system.
Identifier: ZFA:0001314
Synonyms: pLLg; posterior lateral line ganglia
Parent terms: is a anatomical entity; is a lateral line ganglion
Aspect: zebrafish anatomy

Genes whose perturbation gives this phenotype (24):
- dlb (deltaB): (neuron increased amount) WT + MO3-dlb ZDB-PUB-111114-12
- pla2g6 (phospholipase A2, group VI (cytosolic, calcium-independent)): (increased amount) TL + MO1-pla2g6 + MO4-tp53 ZDB-PUB-180119-5
- mib1 (MIB E3 ubiquitin protein ligase 1): (neuron increased amount) mib1<ta52b/ta52b> ZDB-PUB-111114-12
- neurog1 (neurogenin 1): (absent) zf106Tg + MO4-neurog1 ZDB-PUB-100621-34
- oxr1b (oxidation resistance 1b): (decreased amount) TU + MO1-oxr1b ZDB-PUB-220922-15
- ret (ret proto-oncogene receptor tyrosine kinase): (decreased amount) ret<hu2846/hu2846>; nl1Tg ZDB-PUB-190903-9; (axon truncated) ret<hu2846/hu2846>; nl1Tg ZDB-PUB-190903-9; (growth cone decreased amount) ret<hu2846/hu2846>; nl1Tg ZDB-PUB-190903-9; 3 more
- cdh6 (cadherin 6): (increased size) WT + MO3-cdh6 ZDB-PUB-110602-10
- rnf152 (ring finger protein 152): (decreased amount) WT + MO1-rnf152 ZDB-PUB-171226-2
- cxcl12a (C-X-C motif chemokine ligand 12a): (fused with posterior lateral line placode) zf106Tg + MO4-cxcl12a ZDB-PUB-180628-3
- mapk8ip3 (mitogen-activated protein kinase 8 interacting protein 3): (growth cone increased amount) mapk8ip3<nl7/nl7>; nl1Tg ZDB-PUB-190903-9; (retrograde axonal protein transport decreased occurrence) mapk8ip3<nl7/nl7>; nl1Tg ZDB-PUB-190903-9; (axon truncated) mapk8ip3<nl7/nl7>; nl1Tg ZDB-PUB-190903-9; 3 more
- foxd3 (forkhead box D3): (glial cell absent) foxd3<zdf10/zdf10>; vu234Tg ZDB-PUB-110727-5
- slc7a6os (solute carrier family 7 member 6 opposite strand): (absent) AB + MO1-slc7a6os ZDB-PUB-150325-2
- vezt (vezatin, adherens junctions transmembrane protein): (axon terminus increased volume) vezt<y624/y624>; nl1Tg ZDB-PUB-200814-11; (late endosome increased amount) vezt<y624/y624>; nl1Tg ZDB-PUB-200814-11; (axon terminus swollen) vezt<y624/y624>; nl1Tg ZDB-PUB-200814-11
- disc1 (DISC1 scaffold protein): (glial cell increased amount) WT + MO3-disc1 ZDB-PUB-090706-20
- myo10l1 (myosin X, like 1): (axon truncated) nl1Tg + CRISPR1-myo10l1 + CRISPR2-myo10l1 + CRISPR3-myo10l1 ZDB-PUB-190903-9
- spi1b (Spi-1 proto-oncogene b): (has fewer parts of type neuron) WT + MO1-spi1b ZDB-PUB-190605-10; (apoptotic process increased occurrence) WT + MO1-spi1b ZDB-PUB-190605-10
- cntn2 (contactin 2): (decreased amount) cntn2<zou20/zou20> ZDB-PUB-180520-6; (absent) cntn2<zou20/zou20> ZDB-PUB-180520-6
- dla (deltaA): (neuron increased amount) dla<nkhspGFFDMC72AEt> ZDB-PUB-111114-12
- elmo1 (engulfment and cell motility 1 (ced-12 homolog, C. elegans)): (has fewer parts of type neuron) elmo1<kbc1/kbc1> ZDB-PUB-190605-10; (apoptotic process increased occurrence) elmo1<kbc1/kbc1> ZDB-PUB-190605-10; (has fewer parts of type neuron) WT + MO2-elmo1 ZDB-PUB-190605-10
- adgrg6 (adhesion G protein-coupled receptor G6): (absent) adgrg6<fr24/fr24> ZDB-PUB-190611-12; (absent) adgrg6<tb233c/tb233c> ZDB-PUB-190611-12
- ndrg4 (NDRG family member 4): (neuron decreased distribution) knu3Tg + MO2-ndrg4 ZDB-PUB-161203-13; (decreased distribution) WT + CRISPR1-ndrg4 ZDB-PUB-161203-13
- rac1a (Rac family small GTPase 1a): (has fewer parts of type neuron) WT + MO1-rac1a ZDB-PUB-190605-10
- rgs4 (regulator of G protein signaling 4): (has fewer parts of type posterior lateral line ganglion neuron) rgs4<kbc2/kbc2> ZDB-PUB-210629-12
- dld (deltaD): (neuron decreased amount) WT + MO2-dld ZDB-PUB-111114-12
